Disease: insulin-resistance syndrome type A
Species: Homo sapiens
Database: GenCC gene-disease validity submissions
Identifier: MONDO:0012520

Genes (1):
- INSR (insulin receptor): strong (autosomal dominant, Genomics England PanelApp); strong (autosomal recessive, Genomics England PanelApp); limited (autosomal dominant, Labcorp Genetics (formerly Invitae)) PMID:147670 PMID:1607076; supportive (autosomal dominant, Orphanet) PMID:8288049 PMID:20339196; 2 more
